adenosylmethionine decarboxylase activity
Escherichia coli K-12, Gene Ontology annotations

Catalysis of the reaction: S-adenosyl-L-methionine + H+ = S-adenosylmethioninamine + CO2.

Identifier: GO:0004014
Synonyms: adenosyl methionine decarboxylase activity
Parent terms: is a carboxy-lyase activity
Aspect: molecular function
Evidence codes: IBA biological aspect of ancestor; IDA direct assay; IEA electronic annotation

Genes annotated directly (1):
- speD (S-adenosylmethionine decarboxylase proenzyme): enables, IDA PMID:6749853; IEA; IBA
